Organism: Candida albicans SC5314
Source: Gene Ontology annotations
Aspect: biological process
Evidence codes: IEA electronic annotation

Genes annotated directly (1):
- DNM1 (dynamin-related GTPase): acts upstream of or within, IEA

GO term: mitochondrial membrane fission
A process that is carried out at the cellular level which results in the separation of a single continuous mitochondrial membrane into two membranes and contributes to mitochondrial fission.
Identifier: GO:0090149
Synonyms: membrane fission involved in mitochondrial fission; mitochondrial membrane scission
Parent terms: is a membrane fission; part of mitochondrial fission
